microRNA set: actin crosslink formation (GO:0051764)
Species: Mus musculus
Database: miEAA, GO Annotations indirect mature

microRNAs (26):
mmu-miR-466c-3p, mmu-miR-546, mmu-miR-493-3p, mmu-miR-143-3p, mmu-miR-139-5p, mmu-miR-466p-3p, mmu-miR-1958, mmu-miR-466b-3p, mmu-miR-24-3p, mmu-miR-3077-3p, mmu-miR-138-5p, mmu-miR-5101, mmu-miR-425-5p, mmu-miR-1188-5p, mmu-miR-1264-3p, mmu-miR-3106-5p, mmu-miR-15a-5p, mmu-miR-3102-3p, mmu-miR-466l-3p, mmu-miR-743b-5p, mmu-miR-3089-5p, mmu-let-7b-5p, mmu-miR-762, mmu-miR-26a-5p, mmu-miR-340-5p,
mmu-miR-205-5p
